Organism: Drosophila melanogaster
Source: TFLink, small- and large-scale evidence

Targets (2):
en Ubx

Transcription factor: btd (buttonhead)
